# C2orf47

Organism: Homo sapiens
Source: miEAA, NPInter mature

microRNAs (18):
hsa-miR-22-3p, hsa-miR-516a-3p, hsa-miR-3120-3p, hsa-miR-4282, hsa-miR-29a-3p, hsa-miR-320e, hsa-miR-27a-3p, hsa-miR-105-3p, hsa-miR-376b-3p, hsa-miR-335-3p, hsa-miR-141-3p, hsa-miR-27b-3p, hsa-miR-376a-3p, hsa-miR-516b-3p, hsa-miR-513a-3p, hsa-miR-1236-3p, hsa-miR-186-3p, hsa-miR-376a-5p
